Peromyscus maniculatus: curated Gene Ontology annotations
Source: UniProt-GOA
Evidence codes: ISS sequence or structural similarity

T cell activation (biological process, GO:0042110)
- Foxp3 (Fork-head domain-containing protein): involved in, ISS

T follicular helper cell differentiation (biological process, GO:0061470)
- Il21 (Interleukin-21): involved in, ISS

cellular response to virus (biological process, GO:0098586)
- Il21: involved in, ISS

germinal center B cell differentiation (biological process, GO:0002314)
- Il21: involved in, ISS

mitochondrial electron transport, NADH to ubiquinone (biological process, GO:0006120)
- MT-ND3 (NADH-ubiquinone oxidoreductase chain 3): involved in, ISS

negative regulation of DNA-templated transcription (biological process, GO:0045892)
- Foxp3: involved in, ISS

negative regulation of T cell cytokine production (biological process, GO:0002725)
- Foxp3: involved in, ISS

negative regulation of T cell proliferation (biological process, GO:0042130)
- Foxp3: involved in, ISS

negative regulation of cell population proliferation (biological process, GO:0008285)
- Foxp3: involved in, ISS

negative regulation of cytokine production (biological process, GO:0001818)
- Foxp3: involved in, ISS

negative regulation of immune response (biological process, GO:0050777)
- Foxp3: involved in, ISS

negative regulation of interleukin-10 production (biological process, GO:0032693)
- Foxp3: involved in, ISS

negative regulation of interleukin-2 production (biological process, GO:0032703)
- Foxp3: involved in, ISS

negative regulation of interleukin-4 production (biological process, GO:0032713)
- Foxp3: involved in, ISS

negative regulation of transcription by RNA polymerase II (biological process, GO:0000122)
- Foxp3: involved in, ISS

negative regulation of type II interferon production (biological process, GO:0032689)
- Foxp3: involved in, ISS

positive regulation of DNA-templated transcription (biological process, GO:0045893)
- Foxp3: involved in, ISS

positive regulation of immunoglobulin production (biological process, GO:0002639)
- Il21: involved in, ISS

regulation of transcription by RNA polymerase II (biological process, GO:0006357)
- Foxp3: involved in, ISS

extracellular region (cellular component, GO:0005576)
- Il21: located in, ISS
- IFNG (Interferon gamma): located in, ISS

mitochondrial inner membrane (cellular component, GO:0005743)
- MT-ND3: located in, ISS

nucleus (cellular component, GO:0005634)
- Foxp3: located in, ISS

DNA-binding transcription factor activity (molecular function, GO:0003700)
- Foxp3: enables, ISS

NADH dehydrogenase (ubiquinone) activity (molecular function, GO:0008137)
- MT-ND3: enables, ISS

NFAT protein binding (molecular function, GO:0051525)
- Foxp3: enables, ISS

protein homodimerization activity (molecular function, GO:0042803)
- Foxp3: enables, ISS

sequence-specific DNA binding (molecular function, GO:0043565)
- Foxp3: enables, ISS
